# D-sorbitol catabolic process

Organism: Aspergillus nidulans FGSC A4
Source: Gene Ontology annotations
Aspect: biological process
Evidence codes: IBA biological aspect of ancestor

The chemical reactions and pathways resulting in the breakdown of sorbitol (D-glucitol), one of the ten stereoisomeric hexitols. It can be derived from glucose by reduction of the aldehyde group.

Genes annotated directly: involved in, IBA (8):
xdhA ANIA_00942 ANIA_08552 ANIA_02666 ANIA_00774 ANIA_03700 ANIA_04336 ANIA_08109

Identifier: GO:0006062
Synonyms: sorbitol breakdown; sorbitol catabolism; sorbitol degradation
Parent terms: is a D-sorbitol metabolic process; is a hexitol catabolic process
